Relations of Homo sapiens PSMA5 in curated interaction databases, through Pathway Commons

PSMA5 interacts with AAR2 (BioGRID) [PMID 28515276]; ABCE1 (BioGRID) [PMID 25659154]; ACACA (BioGRID) [PMID 35831314]; ACE2 (BioGRID) [PMID 36057605]; ADRM1 (BioGRID/HPRD) [PMID 16990800, 26344197, 27114451, 35831314]; AFG2A (BioGRID) [PMID 34831298]; AGR2 (BioGRID) [PMID 30575818]; AKIRIN1 (BioGRID) [PMID 33961781]; AKIRIN2 (BioGRID) [PMID 33961781, 34711951]; AMBRA1 (BioGRID) [PMID 25499913]; AMFR (IntAct/BioGRID) [PMID 22119785]; AMPD2 (BioGRID) [PMID 34831298]; ANAPC4 (BioGRID) [PMID 34831298]; ANAPC5 (BioGRID) [PMID 34831298]; ANAPC7 (BioGRID) [PMID 34831298]; ANKZF1 (BioGRID) [PMID 35271311]; ANLN (BioGRID) [PMID 31586073]; APBB1 (BioGRID) [PMID 34831298]; APP (BioGRID) [PMID 21832049]; ATXN3 (BioGRID) [PMID 30455355]; AURKA (BioGRID) [PMID 23443559]; AURKB (IntAct/BioGRID) [PMID 32707033]; BAG1 (BioGRID) [PMID 34428256]; BAG3 (BioGRID) [PMID 23824909]; BAP1 (BioGRID) [PMID 35446349].
PSMA5 interacts with BIRC3 (BioGRID) [PMID 30948266]; BRCA1 (BioGRID) [PMID 26831064]; BRD4 (BioGRID) [PMID 32416067]; CAMK1 (IntAct/BioGRID) [PMID 32707033]; CAND1 (IntAct/BioGRID) [PMID 21145461]; CAPZA1 (BioGRID) [PMID 35831314]; CAPZB (BioGRID) [PMID 34831298]; CAST (BioGRID) [PMID 22863883]; CCDC6 (BioGRID) [PMID 34831298]; CCNF (BioGRID) [PMID 33729478]; CCR5 (BioGRID/HPRD) [PMID 11877445]; CCT3 (BioGRID) [PMID 22939629]; CDC16 (BioGRID) [PMID 34831298]; CDC23 (BioGRID) [PMID 34831298]; CDC27 (BioGRID) [PMID 34831298]; CDK1 (BioGRID) [PMID 34831298]; CDK2 (BioGRID) [PMID 21319273]; CDK7 (BioGRID) [PMID 36042349]; CEP44 (BioGRID) [PMID 34831298]; CFTR (IntAct/BioGRID) [PMID 26618866, 36012204]; CLASP2 (BioGRID) [PMID 34831298]; CLCC1 (BioGRID) [PMID 34831298]; CLEC16A (BioGRID) [PMID 36538041]; CLIC1 (BioGRID) [PMID 26344197]; CLIC4 (BioGRID) [PMID 26344197].
PSMA5 interacts with CLNS1A (BioGRID) [PMID 22939629]; COIL (BioGRID) [PMID 34831298]; CPSF6 (BioGRID) [PMID 35831314]; CTNNB1 (BioGRID) [PMID 27684187, 34831298]; CTR9 (BioGRID) [PMID 34831298]; CUL1 (IntAct/BioGRID) [PMID 21145461, 34831298]; CUL2 (BioGRID) [PMID 35831314]; CUL3 (IntAct/BioGRID) [PMID 21145461]; CUL7 (BioGRID) [PMID 24711643]; DARS1 (BioGRID) [PMID 22863883]; DCLRE1B (HPRD) [PMID 16990800]; DCTN2 (BioGRID) [PMID 26344197]; DDB2 (BioGRID) [PMID 22863883]; DDI1 (BioGRID) [PMID 27114451]; DDI2 (BioGRID) [PMID 27114451]; DDRGK1 (BioGRID) [PMID 32807901]; DDX23 (BioGRID) [PMID 26344197]; DDX39B (BioGRID) [PMID 34831298]; DDX41 (BioGRID) [PMID 34831298]; DDX6 (BioGRID) [PMID 34831298]; DESI1 (BioGRID) [PMID 29666234]; DHRS9 (HPRD) [PMID 16990800]; DHX15 (BioGRID) [PMID 34831298]; DHX9 (BioGRID) [PMID 34831298]; DLGAP5 (BioGRID) [PMID 34831298].
PSMA5 interacts with DNAJA2 (BioGRID) [PMID 34831298]; DOT1L (BioGRID) [PMID 35850772]; DYNC1I2 (BioGRID) [PMID 26344197]; ECPAS (BioGRID) [PMID 26344197, 35271311]; ECT2L (IntAct/BioGRID) [PMID 32203420]; EDC3 (BioGRID) [PMID 34831298]; EFTUD2 (BioGRID) [PMID 28515276]; EGLN3 (BioGRID) [PMID 26972000]; ELOC (HPRD) [PMID 16990800]; EPB41L1 (BioGRID) [PMID 22863883]; ERBB3 (IntAct/BioGRID) [PMID 31980649]; ESR2 (BioGRID) [PMID 29509190]; EXOSC4 (BioGRID) [PMID 26344197]; EXOSC5 (BioGRID) [PMID 26344197]; EXOSC6 (BioGRID) [PMID 26344197]; EXOSC9 (BioGRID) [PMID 26344197]; EZH2 (BioGRID) [PMID 36517590]; FANCA (BioGRID) [PMID 14499622]; FAS (BioGRID) [PMID 34917906]; FBXO7 (BioGRID) [PMID 27503909, 33961781]; FBXW7 (BioGRID) [PMID 33658012]; FGF11 (BioGRID) [PMID 28027390]; FKBP8 (BioGRID) [PMID 17573772]; FN1 (IntAct/BioGRID) [PMID 19738201]; FOXP3 (IntAct/BioGRID) [PMID 25609649].
PSMA5 interacts with FOXR2 (IntAct/BioGRID) [PMID 25609649]; FZR1 (BioGRID) [PMID 33306668]; GAK (IntAct/BioGRID) [PMID 26496610]; GANAB (BioGRID) [PMID 35831314]; GATAD2A (BioGRID) [PMID 34831298]; GRB2 (BioGRID) [PMID 34831298]; H2BC21 (BioGRID) [PMID 35271311]; HDAC1 (BioGRID) [PMID 34831298]; HDAC5 (BioGRID) [PMID 21081666]; HEATR1 (BioGRID) [PMID 26344197]; HGS (BioGRID) [PMID 34831298]; HNF1A (BIND) [PMID 14988562]; HNF4A (BIND) [PMID 14988562]; HNRNPA2B1 (BioGRID) [PMID 22863883]; HNRNPM (BioGRID) [PMID 34831298]; HSPA1A (BioGRID) [PMID 32687490]; HSPA1B (BioGRID) [PMID 32687490]; HSPA7 (BioGRID) [PMID 32687490]; HSPA8 (BioGRID) [PMID 32687490]; HTT (IntAct/BioGRID) [PMID 25959826]; HUWE1 (BioGRID) [PMID 25147182]; IFITM3 (IntAct/BioGRID) [PMID 30833792]; IQCB1 (IntAct/BioGRID) [PMID 21565611]; IQGAP1 (BioGRID) [PMID 35831314]; IRF3 (IntAct/BioGRID) [PMID 25609649].
PSMA5 interacts with ISG15 (BioGRID) [PMID 34599178]; KIF20A (BioGRID) [PMID 34831298]; KIF2A (BioGRID) [PMID 34831298]; KIF2C (BioGRID) [PMID 34831298]; KIF5B (BioGRID) [PMID 22863883]; KLC1 (BioGRID) [PMID 35831314]; KLF15 (IntAct/BioGRID) [PMID 35140242]; KLF16 (IntAct/BioGRID) [PMID 35140242]; KLF8 (IntAct/BioGRID) [PMID 35140242]; L3MBTL1 (IntAct/BioGRID) [PMID 27705803]; L3MBTL4 (IntAct/BioGRID) [PMID 27705803]; LDB1 (BioGRID) [PMID 34831298]; LRRK2 (IntAct) [PMID 31046837]; MAF (BioGRID) [PMID 32842143]; MAP1B (BioGRID) [PMID 35777956]; MAP2K2 (BioGRID) [PMID 34831298]; MAPRE2 (BioGRID) [PMID 34831298]; MAPT (IntAct) [PMID 35063084]; MAX (BIND) [PMID 12808131]; MEN1 (BioGRID) [PMID 35850772]; MEPCE (BioGRID) [PMID 29845934]; MESD (IntAct/BioGRID) [PMID 21900206]; MFN2 (BioGRID) [PMID 32877691]; MOB3C (BioGRID) [PMID 37536630]; MOB4 (BioGRID) [PMID 34831298].
PSMA5 interacts with MRPS16 (BioGRID) [PMID 22939629]; MRPS7 (BioGRID) [PMID 22939629]; MRPS9 (BioGRID) [PMID 26344197]; MSANTD2 (BioGRID) [PMID 34831298]; MSH6 (HPRD) [PMID 16990800]; MT-RNR2 (HPRD) [PMID 16583711]; MTA2 (BioGRID) [PMID 34831298]; MTRNR2L1 (BioGRID) [PMID 16583711]; MTSS2 (BioGRID) [PMID 34831298]; MYC (BIND/IntAct/BioGRID) [PMID 12808131, 17314511, 29467282, 36424410]; NAP1L1 (HPRD) [PMID 16990800]; NEDD8 (BioGRID) [PMID 16503656]; NELFE (BioGRID) [PMID 26344197]; NEURL4 (IntAct/BioGRID) [PMID 29426014]; NFATC3 (BioGRID) [PMID 34831298]; NFKBIE (IntAct) [PMID 14743216]; NFX1 (BioGRID) [PMID 31059266]; NHLRC2 (BioGRID) [PMID 31594818]; NOS2 (BioGRID) [PMID 23438482]; NPC1 (BioGRID) [PMID 33144569]; NTRK1 (BioGRID) [PMID 25921289]; PAAF1 (BioGRID) [PMID 35831314]; PAFAH1B2 (IntAct) [PMID 26496610]; PCBP3 (BioGRID) [PMID 33961781]; PCK1 (BioGRID) [PMID 21726808].
PSMA5 interacts with PELO (HPRD) [PMID 16990800]; PEX19 (BioGRID) [PMID 26344197]; PKM (BioGRID) [PMID 34831298]; PKN2 (BioGRID) [PMID 34831298]; PLEKHA4 (BioGRID) [PMID 31091453]; PLK1 (BioGRID/HPRD) [PMID 11205743, 34831298]; POLR2A (BioGRID) [PMID 26344197]; POLR2B (BioGRID) [PMID 34831298]; POLR2C (BioGRID) [PMID 34831298]; POMP (BioGRID/HPRD) [PMID 17189198, 17948026, 26344197, 33961781, 35271311]; PPL (BioGRID) [PMID 26344197]; PPP6C (BioGRID) [PMID 27684187]; PRKCI (BioGRID) [PMID 35831314]; PRKN (IntAct/BioGRID) [PMID 23503661, 25959826, 35256949]; PRNP (IntAct/BioGRID) [PMID 29791485]; PRPF6 (BioGRID) [PMID 34831298]; PSEN1 (IntAct/BioGRID) [PMID 10527805, 25959826]; PSMA1 (IntAct/DIP/BioGRID/HPRD) [PMID 7811265, 9464850, 12376572, 15225636, 15887188, 17948026 and 13 more]; PSMA2 (IntAct/DIP/BioGRID/HPRD) [PMID 7811265, 12376572, 15225636, 15887188, 16990800, 17948026 and 11 more]; PSMA3 (IntAct/DIP/BioGRID/HPRD) [PMID 7811265, 9311996, 12376572, 15225636, 15887188, 16990800 and 11 more]; PSMA4 (IntAct/DIP/BioGRID) [PMID 9311996, 15225636, 22863883, 22939629, 25599644, 26344197 and 6 more]; PSMA6 (IntAct/DIP/BioGRID/HPRD) [PMID 7811265, 15225636, 15887188, 16990800, 17189198, 17948026 and 10 more]; PSMA7 (IntAct/DIP/BioGRID/HPRD) [PMID 7811265, 12376572, 15225636, 15887188, 16990800, 17948026 and 11 more]; PSMA8 (BioGRID) [PMID 22939629, 26344197, 33961781]; PSMB1 (IntAct/DIP/BioGRID/HPRD) [PMID 7811265, 12376572, 15887188, 16990800, 22863883, 22939629 and 9 more].
PSMA5 interacts with PSMB10 (BioGRID/HPRD) [PMID 15887188, 33961781]; PSMB2 (IntAct/DIP/BioGRID/HPRD) [PMID 7811265, 12376572, 15887188, 17948026, 22863883, 22939629 and 9 more]; PSMB3 (IntAct/DIP/BioGRID/HPRD) [PMID 7811265, 12376572, 15887188, 17948026, 22863883, 22939629 and 8 more]; PSMB4 (IntAct/DIP/BioGRID/HPRD) [PMID 7811265, 12376572, 15887188, 17948026, 22863883, 22939629 and 11 more]; PSMB5 (IntAct/DIP/BioGRID/HPRD) [PMID 7811265, 12376572, 22863883, 22939629, 25599644, 26344197 and 6 more]; PSMB6 (IntAct/DIP/BioGRID/HPRD) [PMID 7811265, 12376572, 15887188, 17948026, 22863883, 22939629 and 8 more]; PSMB7 (IntAct/DIP/BioGRID/HPRD) [PMID 7811265, 12376572, 15887188, 16990800, 22863883, 22939629 and 10 more]; PSMB8 (BioGRID/HPRD) [PMID 7811265, 15887188, 22863883, 22939629, 26344197, 35831314]; PSMB9 (IntAct/BioGRID/HPRD) [PMID 7811265, 15887188, 26186194, 28514442, 30833792, 33961781]; PSMC1 (IntAct/BioGRID/HPRD) [PMID 16990800, 22939629, 26344197, 27342858, 29636472, 30479383 and 2 more]; PSMC2 (IntAct/BioGRID/HPRD) [PMID 16990800, 22939629, 26344197, 27342858, 29636472, 30479383 and 2 more]; PSMC3 (IntAct/BioGRID/HPRD) [PMID 16990800, 22939629, 26344197, 27342858, 29636472, 30479383 and 2 more]; PSMC4 (IntAct/BioGRID/HPRD) [PMID 16990800, 22939629, 26344197, 27342858, 29636472, 30479383 and 3 more]; PSMC5 (IntAct/BioGRID/HPRD) [PMID 16990800, 22939629, 26344197, 27342858, 29636472, 30479383 and 2 more]; PSMC6 (IntAct/BioGRID/HPRD) [PMID 16990800, 22939629, 26344197, 27342858, 29636472, 30479383 and 2 more]; PSMD1 (IntAct/BioGRID) [PMID 22939629, 26344197, 29636472, 30479383, 35271311, 35831314]; PSMD10 (BioGRID) [PMID 35831314]; PSMD11 (IntAct/BioGRID/HPRD) [PMID 16990800, 22939629, 26344197, 29636472, 30479383, 35271311 and 1 more]; PSMD12 (IntAct/BioGRID/HPRD) [PMID 16990800, 22939629, 26344197, 29636472, 30479383, 35271311 and 1 more]; PSMD13 (IntAct/BioGRID/HPRD) [PMID 16990800, 22939629, 26344197, 29636472, 30479383, 35271311 and 1 more]; PSMD14 (IntAct/BioGRID) [PMID 17323924, 22939629, 26344197, 26496610, 27428775, 28821611 and 4 more]; PSMD2 (IntAct/BioGRID/HPRD) [PMID 16990800, 22939629, 26344197, 29636472, 30479383, 34831298 and 2 more]; PSMD3 (IntAct/BioGRID) [PMID 22939629, 26344197, 29636472, 30479383, 35271311, 35831314]; PSMD4 (IntAct/BioGRID/HPRD) [PMID 16990800, 22939629, 26344197, 27114451, 29426014, 29636472 and 3 more]; PSMD5 (BioGRID) [PMID 26344197, 35831314].
PSMA5 interacts with PSMD6 (IntAct/BioGRID/HPRD) [PMID 16990800, 22939629, 26344197, 29636472, 30479383, 35271311 and 1 more]; PSMD7 (IntAct/BioGRID) [PMID 22939629, 26344197, 29636472, 30479383, 35271311, 35831314]; PSMD8 (IntAct/BioGRID) [PMID 22939629, 26344197, 29636472, 30479383, 35831314]; PSMD9 (BioGRID) [PMID 35831314]; PSME1 (BioGRID) [PMID 33961781, 35271311, 35831314]; PSME2 (BioGRID) [PMID 22939629, 33961781, 35271311, 35831314]; PSME3 (BioGRID) [PMID 22939629, 26344197, 33961781, 35271311, 35831314]; PSME3IP1 (BioGRID) [PMID 33961781]; PSME4 (BioGRID) [PMID 22863883, 26344197, 33961781, 35271311]; PSMF1 (BioGRID) [PMID 33961781, 35271311]; PSMG1 (BioGRID) [PMID 17189198, 33961781, 35271311]; PSMG2 (BioGRID) [PMID 26186194, 26344197, 33961781, 35271311]; PSMG3 (BioGRID) [PMID 17189198, 33961781, 35271311]; PSMG4 (BioGRID) [PMID 33961781, 35271311]; PTPN1 (BioGRID) [PMID 35831314]; PTPN2 (BioGRID) [PMID 28675297]; PUM2 (BioGRID) [PMID 35271311]; QRSL1 (BioGRID) [PMID 34831298]; RABEP1 (BioGRID) [PMID 35831314]; RABEP2 (BioGRID) [PMID 34831298]; RABGAP1 (BioGRID) [PMID 35831314]; RAD23A (BioGRID/HPRD) [PMID 16990800, 19013454]; RAD23B (BioGRID/HPRD) [PMID 16990800, 27114451]; RAE1 (BioGRID) [PMID 34831298]; RAF1 (BioGRID) [PMID 34831298].
PSMA5 interacts with RB1CC1 (BioGRID) [PMID 34226595]; RBBP7 (BioGRID) [PMID 34831298]; RCL1 (HPRD) [PMID 16990800]; RECQL4 (BioGRID) [PMID 29229926]; RIPK1 (IntAct/BioGRID) [PMID 32707033]; RITA1 (BioGRID) [PMID 35701858]; RNF185 (BioGRID) [PMID 17558393]; RNF4 (BioGRID) [PMID 29180619]; RNF8 (BioGRID) [PMID 35831895]; RPP38 (BioGRID) [PMID 22863883]; RPS27A (BioGRID) [PMID 35271311]; RRP1B (IntAct) [PMID 20926688]; S100A9 (BioGRID) [PMID 22939629]; SAP18 (BioGRID) [PMID 34831298]; SART3 (BioGRID) [PMID 22863883]; SEC23IP (BioGRID) [PMID 34831298]; SEC24C (BioGRID) [PMID 22939629]; SEM1 (IntAct/BioGRID) [PMID 30479383, 35271311]; SERF2 (HPRD) [PMID 16990800]; SF3A1 (BioGRID) [PMID 22939629]; SH3BGRL (BioGRID) [PMID 22939629]; SHTN1 (BioGRID) [PMID 35831314]; SKIC8 (BioGRID) [PMID 34831298]; SKP1 (IntAct/BioGRID) [PMID 27705803]; SLC16A11 (IntAct) [PMID 28666119].
PSMA5 interacts with SLITRK5 (BioGRID) [PMID 34831298]; SLMAP (BioGRID) [PMID 34831298]; SLX1A (IntAct/BioGRID) [PMID 19596235]; SLX1B (IntAct/BioGRID) [PMID 19596235]; SMC3 (BioGRID) [PMID 34831298]; SMURF1 (BioGRID) [PMID 34662580]; SNRPA1 (BioGRID) [PMID 22939629]; SNW1 (BioGRID) [PMID 34831298]; SNX7 (BioGRID) [PMID 34831298]; SOX2 (BioGRID) [PMID 34732716]; SPRTN (BioGRID) [PMID 33567341]; SRSF2 (BioGRID) [PMID 26344197]; SRXN1 (BioGRID) [PMID 22939629]; STAM (BioGRID) [PMID 34831298]; STK24 (IntAct/BioGRID) [PMID 32707033]; STRN (BioGRID) [PMID 34831298]; STRN3 (BioGRID) [PMID 34831298]; STRN4 (BioGRID) [PMID 34831298]; SUPT5H (BioGRID) [PMID 34831298]; SYAP1 (BioGRID) [PMID 22939629]; SYVN1 (IntAct/BioGRID) [PMID 22119785]; TAF1 (BIND) [PMID 12808131]; TAF6 (BioGRID) [PMID 35831314]; TAGLN2 (BioGRID) [PMID 34831298]; TEX101 (IntAct/BioGRID) [PMID 30097533].
PSMA5 interacts with TIPARP (BioGRID) [PMID 35439318]; TJP1 (BioGRID) [PMID 31262043]; TLX2 (IntAct/BioGRID) [PMID 35140242]; TMEM209 (BioGRID) [PMID 34831298]; TNIP2 (BioGRID) [PMID 27609421]; TRAF2 (BioGRID) [PMID 35831314]; TRIM23 (BioGRID) [PMID 35844135]; TRIM25 (BioGRID) [PMID 29117863]; TRIM67 (BioGRID) [PMID 36215168]; TXNIP (BioGRID) [PMID 29378950]; TYMS (BioGRID) [PMID 22939629]; U2AF2 (BioGRID) [PMID 26344197]; UBA2 (BioGRID) [PMID 26344197]; UBA52 (BioGRID) [PMID 35271311]; UBB (IntAct/BioGRID) [PMID 30479383, 35271311]; UBC (BioGRID) [PMID 16196087, 35271311]; UBE2C (BioGRID) [PMID 22939629]; UBE2L3 (BioGRID) [PMID 22939629]; UBE2M (BioGRID) [PMID 28581483]; UBE2O (BioGRID) [PMID 36273042]; UBE3A (IntAct/BioGRID) [PMID 22645313, 29426014, 30257870]; UBE3C (BioGRID) [PMID 35271311]; UBQLN1 (BioGRID) [PMID 22939629, 27114451]; UBQLN2 (BioGRID) [PMID 26075709, 27114451]; UBQLN4 (BioGRID) [PMID 29666234].
PSMA5 interacts with UCHL5 (IntAct/BioGRID) [PMID 18922472, 19490896, 26344197, 34761751, 35271311]; UNC45A (BioGRID) [PMID 35831314]; UNKL (BioGRID) [PMID 32460013]; USP14 (BioGRID) [PMID 30425250, 31901637]; USP5 (BioGRID) [PMID 35831314]; USP7 (BioGRID) [PMID 19193609]; VAPA (BioGRID) [PMID 34831298]; VASP (BioGRID) [PMID 22863883]; VCAM1 (IntAct/BioGRID) [PMID 19738201, 22623428]; VCP (BioGRID) [PMID 35562734, 35831314]; VIRMA (BioGRID) [PMID 29507755]; WFS1 (BioGRID) [PMID 20160352]; WTAP (BioGRID) [PMID 34831298]; XBP1 (IntAct/BioGRID) [PMID 19941857]; YAP1 (BioGRID) [PMID 25796446]; YWHAZ (BioGRID) [PMID 9092538]; ZBTB7B (BioGRID) [PMID 34831298]; ZC3HC1 (BioGRID) [PMID 34831298]; ZNF197 (HPRD) [PMID 7811265, 12376572, 15225636, 15887188, 17948026]; ZNF598 (BioGRID) [PMID 28685749]; ZRANB1 (BioGRID) [PMID 35944360].
PSMA5 is in a complex with ADRM1 (IntAct) [PMID 14681455, 19489727, 29636472]; PSMA1 (IntAct/CORUM) [PMID 7811265, 11676531, 11812135, 14681455, 19489727, 29636472]; PSMA2 (IntAct/CORUM) [PMID 7811265, 11676531, 11812135, 14681455, 19489727, 29636472]; PSMA3 (IntAct/CORUM) [PMID 7811265, 11676531, 11812135, 14681455, 19489727, 29636472]; PSMA4 (IntAct/CORUM) [PMID 7811265, 11676531, 11812135, 14681455, 19489727, 29636472]; PSMA6 (IntAct/CORUM) [PMID 7811265, 11676531, 11812135, 14681455, 19489727, 29636472]; PSMA7 (IntAct/CORUM) [PMID 7811265, 11676531, 11812135, 14681455, 19489727, 29636472]; PSMB1 (IntAct/CORUM) [PMID 7811265, 11676531, 11812135, 14681455, 19489727, 29636472]; PSMB2 (IntAct/CORUM) [PMID 7811265, 11676531, 11812135, 14681455, 19489727, 29636472]; PSMB3 (IntAct/CORUM) [PMID 7811265, 11676531, 11812135, 14681455, 19489727, 29636472]; PSMB4 (IntAct/CORUM) [PMID 7811265, 11676531, 11812135, 14681455, 19489727, 29636472]; PSMB5 (IntAct/CORUM) [PMID 7811265, 11676531, 11812135, 14681455, 19489727, 29636472]; PSMB6 (IntAct/CORUM) [PMID 7811265, 11676531, 11812135, 14681455, 19489727, 29636472]; PSMB7 (IntAct/CORUM) [PMID 7811265, 11676531, 11812135, 14681455, 19489727, 29636472]; PSMC1 (IntAct/CORUM) [PMID 11676531, 11812135, 14681455, 19489727, 29636472]; PSMC2 (IntAct/CORUM) [PMID 11676531, 11812135, 14681455, 19489727, 29636472]; PSMC3 (IntAct/CORUM) [PMID 11676531, 11812135, 14681455, 19489727, 29636472]; PSMC4 (IntAct/CORUM) [PMID 11676531, 11812135, 14681455, 19489727, 29636472]; PSMC5 (IntAct/CORUM) [PMID 11676531, 11812135, 14681455, 19489727, 29636472]; PSMC6 (IntAct/CORUM) [PMID 11676531, 11812135, 14681455, 19489727, 29636472]; PSMD1 (IntAct/CORUM) [PMID 11676531, 14681455, 19489727, 29636472]; PSMD10 (CORUM) [PMID 11676531]; PSMD11 (IntAct/CORUM) [PMID 11676531, 14681455, 19489727, 29636472]; PSMD12 (IntAct/CORUM) [PMID 11676531, 14681455, 19489727, 29636472]; PSMD13 (IntAct/CORUM) [PMID 11676531, 11812135, 14681455, 19489727, 29636472].
PSMA5 is in a complex with PSMD14 (IntAct/CORUM) [PMID 11676531, 14681455, 19489727, 29636472]; PSMD2 (IntAct/CORUM) [PMID 11676531, 14681455, 19489727, 29636472]; PSMD3 (IntAct/CORUM) [PMID 11676531, 14681455, 19489727, 29636472]; PSMD4 (IntAct/CORUM) [PMID 11676531, 11812135, 14681455, 19489727, 29636472]; PSMD5 (CORUM) [PMID 11676531]; PSMD6 (IntAct/CORUM) [PMID 11676531, 14681455, 19489727, 29636472]; PSMD7 (IntAct/CORUM) [PMID 11676531, 14681455, 19489727, 29636472]; PSMD8 (IntAct/CORUM) [PMID 11676531, 14681455, 19489727, 29636472]; PSMD9 (CORUM) [PMID 11676531]; PSME1 (CORUM) [PMID 11676531]; PSME2 (CORUM) [PMID 11676531]; PSME3 (CORUM) [PMID 7811265]; SEM1 (IntAct) [PMID 14681455, 19489727, 29636472].